Organism: Homo sapiens
Source: Orphanet rare diseases and associated genes

Associated genes (3):
- BDNF (brain derived neurotrophic factor): role in the phenotype, PMID:23266638 PMID:18753648
- PAX6 (paired box 6): role in the phenotype, PMID:20301534 PMID:23266638
- WT1 (WT1 transcription factor): role in the phenotype, PMID:20301534 PMID:23266638

Disease: WAGR syndrome
A rare genetic disorder characterized by the association of complete or partial congenital aniridia (and associated eyes abnormalities), genitourinary anomalies (ranging from sexual ambiguity to ectopic testis), variable degrees of intellectual disability and an increased risk of developing Wilms tumors. A minority of patients develop kidney failure. Other variable findings may include obesity and duplicated halluces.
Identifier: ORPHA:893
Parent terms: is a Syndromic aniridia; is a Syndromic obesity; is a Partial deletion of the short arm of chromosome 11 syndrome; is a Multiple congenital anomalies/dysmorphic syndrome-intellectual disability; is a Syndrome with 46,XY difference of sex development; is a Syndromic renal or urinary tract malformation; is a Genetic multiple congenital anomalies/dysmorphic syndrome-intellectual disability; is a Syndromic genetic cataract; is a Rare disease with glaucoma as a major feature; is a Polymalformative genetic syndrome with increased risk of developing cancer; is a Inherited renal cancer-predisposing syndrome; is a Syndrome with difference of sex development of gynecological interest; is a Syndromic cataract
